pyrimidine deoxyribonucleotides de novo biosynthesis
Homo sapiens, Harmonizome dataset HumanCyc Pathways

Link: http://humancyc.org/HUMAN/NEW-IMAGE?type=PATHWAY&object=PWY-7184
Set type: pathway
Association: protein-pathway associations from curated pathways
Measurement: association by literature curation

Genes (13):
NTPCR, NME5, DTYMK, DUT, RRM2B, NME6, NME4, NME7, TYMS, NME1, NME3, RRM1, RRM2
